microRNA set: cell-cell adhesion mediated by cadherin
Species: Mus musculus
Database: miEAA, miRPathDB GO Biological process mature

microRNAs (2):
mmu-miR-1904, mmu-miR-544-3p
